Organism: Rattus norvegicus
Source: Gene Ontology annotations
Aspect: molecular function
Evidence codes: IBA biological aspect of ancestor; IDA direct assay; IEA electronic annotation; ISO sequence orthology; ISS sequence or structural similarity; TAS traceable author statement

Genes annotated directly (1):
- Gsr: enables, TAS PMID:11874473; IDA PMID:21930213; IDA PMID:237922; IEA; 3 more

GO term: glutathione-disulfide reductase (NADPH) activity
Catalysis of the reaction: 2 glutathione + NADP+ = glutathione disulfide + NADPH + H+.
Identifier: GO:0004362
Synonyms: glutathione reductase activity; glutathione-disulfide reductase (NADP) activity; glutathione-disulfide reductase activity; glutathione-disulphide reductase activity
Parent terms: is a glutathione disulfide oxidoreductase activity; is a antioxidant activity; is a oxidoreductase activity, acting on a sulfur group of donors, NAD(P) as acceptor
